Organism: Homo sapiens
Source: ChEA3 tissue library, muscle
Content: genes co-expressed with the factor in samples of this tissue

Co-expressed genes (300):
CASP8AP2, HAPSTR1, PARGP1, KCNJ13, RP11-815J4.6, TAOK1, SUGT1, NFATC3, PARG, RP11-206L10.8, ADAM20P1, ZP3RP, HMGN2P35, TAS2R12P, MRPS6P2, GAN, RP13-33H18.1, SPINK7, ZNF550, RP11-885B4.2, KIF27, DCP1A, RP11-84A14.6, RP11-23J9.7, CCDC196,
AF011889.5, OR5BK1P, AC092835.2, PDXDC2P, GHRL, HEATR4, BP-2189O9.2, PRSS51, NR2E3, SEPTIN7P6, UBE2Q2P2, YTHDF3, HMGN2P27, RRN3P2, PDXDC1, RP11-403I13.4, KIZ, SNX18P2, RP11-848G14.2, PKD1L3, HMGN2P20, AC004381.8, PDZK1P1, ACKR5, RP11-433C9.3,
LINC00431, GPR79P, RP11-741G21.1, CTD-2666L21.1, RNF186, SPTLC1P1, MRPL35P3, CTC-250P20.2, TMEM238L, CYP4A26P, ZNF337, HCG27, CTD-2547E10.6, RNASE2, SEPTIN14P19, ANTXRLP1, SUGT1P3, TCL1B, SIGLEC6, TMEM247, RP5-937E21.8, LINC00674, RP11-553K23.2, RP11-236F9.2, OR5BT1P,
SCAMP1, XX-FW81066F1.2, RP11-686G8.1, RP11-192N10.2, PPP1R2, C3orf85, MS4A15, RNY4P13, SIGLEC22P, ANKRD62P1, REG3A, PSPC1P1, CTD-2285G11.1, GS1-600G8.4, AC025263.3, CEP164P1, BP-2171C21.2, CEACAM20, BMS1P2, CTC-479C5.6, DEFB109B, KRT18P12, LMAN1L, DNAJB13, UOX,
GIMD1, OOSP1, SAA2-SAA4, CPLX3, RP11-1223D19.2, RP11-295P9.13, CTD-2313N18.7, MGAM2, PPP1R2P1, ENPP7P3, RP11-343C2.7, GLUD1P6, IGHE, RP11-343C2.9, NPM1P23, IMPA1P1, C11orf97, HSFY2, GJB4, RP11-303G3.6, CYP4F2, RP11-697N18.3, AC005779.2, RP11-15B24.3, AC003958.1,
KRT41P, RNASE7, FAM25BP, HSD3B1, PGBD4P3, SNX18P26, AP005242.1, RP11-131M6.1, RP11-440I14.4, OR5H5P, PARP4P3, NME2P1, ATXN3L, MUC22, RP11-586K12.13, RP11-166N6.3, RP11-69H7.2, CD99P1, LRRC37BP1, RP11-402G3.5, CLEC20A, RP11-508N22.9, RNF2P1, FAM25A, RP11-346J10.2,
RP11-382B18.5, RP11-73B2.6, ENPP7P4, TDH, RP11-322N21.2, OR7E101P, C3orf86P, RP11-294C11.9, PFN1P3, RP11-83J16.3, RP3-465N24.5, TRIM26BP, AC007283.4, HCG22, RP13-228J13.10, PRSS2, WHR1B, CHST4, CYP2G1P, DEFB131A, ACMSD, RP11-466P24.5, CCDC200, EIF4ENIF1, RP11-262H14.11,
PPP1R2P2, GS1-114I9.3, RSU1P3, KRTAP5-2, RP11-407P15.1, USP3, RP11-77K12.5, RP11-213G2.1, OR2C3, TEX21P, RP11-474N8.9, NKAPP1, OR4A40P, CTC-295J13.3, RP11-403I13.9, RP11-55J15.2, AC144568.4, UBE2Q2P6, SMURF2P1, SUZ12P1, RCL1, RP4-614O4.11, ABCB1, GOLGA8M, RNASE3,
BMS1, SRD5A2, RP11-353N4.5, AC090774.2, ALPP, DPPA2P4, FAM187B2P, MT1X, AC009120.3, RAB40AL, ZBTB32, AC243587.1, HMGN2P5, OR4N2, AC007389.1, AC129778.2, FCGR1A, ULK4P2, RP11-274B21.13, DEFB109A, CSPG4P5, RP11-294C11.11, AC090958.5, UBE2Q2P1, DEFB109D,
GUCY2C, RP11-1221G12.2, SFTA2, RP11-574K11.31, RP11-74M13.5, ZNF718, IL2RA, ANTXRL, AGAP13P, RP11-141C7.5, XXBAC-BPG32J3.20, ANKRD20A1, IDSP1, PFN1P4, NBPF5P, RP11-141C7.2, GRAMD4P2, RP11-368J21.3, RP11-403P17.5, UBE2Q2P16, CSPG4P3Y, RNF103, TRGV3, PGA4, LILRA3,
PPP1R2P6, RP11-605P22.1, RP11-369J21.13, CSPG4P4Y, AL365273.1, PIK3R6, HLA-DRB6, ZNF512, AC000095.12, RP11-157L3.6, MOXD2P, ACSM4, OR2A1, AC016582.2, RP11-505K9.4, GJA9, PTP4A1P6, SPDYE18, RP11-529I21.2, IFITM4P, RP13-644M16.4, RP11-402G3.3, ZRANB1, IQCH, TMEM139,
RP11-1223D19.1, SMIM2, RP11-204M4.2, RP11-497H16.7, RP11-844P9.2, LIMD1, AC093642.5, ZNF322, RP11-252A24.2, TM4SF19, KIF28P, SLC16A6P1, TRGV4, CC2D2B, FAM91A3P, PPP2R2D, FAM74A3, ESRRAP2, RP11-746M1.2, RP11-495P10.10, SIGLEC16, CYP2G2P, ZC3H10, LDC1P, RPS21P4

Transcription factor: ZNF518A (zinc finger protein 518A)
